# facial lymphatic network

Organism: Danio rerio
Source: ZFIN single-gene phenotypes, by affected structure or process
Aspect: zebrafish anatomy

Interconnected lymph vasculature in the anterior portion of the head.

Genes whose perturbation gives this phenotype (4):
- mafba (MAF bZIP transcription factor Ba): (has fewer parts of type facial lymphatic network endothelial cell) mafba<uq4bh/uq4bh>; nz101Tg; y7Tg ZDB-PUB-220623-8
- plxnd1 (plexin D1): (lymphatic endothelial cluster increased amount) plxnd1<nz75/nz75>; nz101Tg/nz101Tg; y7Tg/y7Tg ZDB-PUB-221008-3; (lymphatic endothelial cluster increased amount) nz101Tg/nz101Tg; y7Tg/y7Tg + MO2-plxnd1 ZDB-PUB-221008-3; (lymphatic endothelial cluster increased amount) nz150Tg/nz150Tg; y7Tg/y7Tg + MO2-plxnd1 ZDB-PUB-221008-3; 1 more
- vegfc (vascular endothelial growth factor c): (endothelial cell decreased amount) nim5Tg; y7Tg + MO3-vegfc ZDB-PUB-220623-8
- vegfd (vascular endothelial growth factor D): (lymphatic endothelial cluster decreased amount) nz101Tg/nz101Tg; y7Tg/y7Tg + MO1-vegfd ZDB-PUB-221008-3

Further genes annotated to more specific terms (4):
flt4, ccbe1, kdr, hhex

Identifier: ZFA:0005831
Parent terms: is a lymph vasculature; part of head
Child terms with annotated genes: facial lymphatic vessel (5); lymphatic branchial arch 1 (1); lateral facial lymph vessel (5); otolithic lymph vessel (5); medial facial lymph vessel (5)
